Organism: Homo sapiens
Source: Probes & Drugs

Targets (4):
- TYK2 (tyrosine kinase 2): biochemical pActivity 5.73
- JAK1 (Janus kinase 1): biochemical pActivity 5.57
- JAK3 (Janus kinase 3): covalent; biochemical pActivity 7.07
- JAK2 (Janus kinase 2): biochemical pActivity 5.84

Compound: PD169592
